# pyruvate dehydrogenase (acetyl-transferring) activity

Organism: Bos taurus
Source: Gene Ontology annotations
Aspect: molecular function
Evidence codes: IBA biological aspect of ancestor; IEA electronic annotation; ISS sequence or structural similarity

Catalysis of the reaction: N(6)-[(R)-lipoyl]-L-lysyl-[protein] + pyruvate + H+ = N(6)-[(R)-S(8)-acetyldihydrolipoyl]-L-lysyl-[protein] + CO2.

Genes annotated directly (3):
- PDHA2 (pyruvate dehydrogenase E1 subunit alpha 2): enables, IEA
- PDHA1 (pyruvate dehydrogenase E1 subunit alpha 1): contributes to, ISS; IEA | enables, IEA; ISS; IBA
- PDHB (pyruvate dehydrogenase E1 subunit beta): contributes to, ISS; IEA | enables, IEA; ISS; IBA

Identifier: GO:0004739
Synonyms: pyruvate dehydrogenase (lipoamide) activity
Parent terms: is a oxidoreductase activity, acting on the aldehyde or oxo group of donors, disulfide as acceptor
